# optic vesicle morphogenesis

Organism: Macaca mulatta
Source: Gene Ontology annotations
Aspect: biological process
Evidence codes: IEA electronic annotation

The developmental process pertaining to the formation and shaping of the optic vesicle. This process begins with the specific processes that contribute to the appearance of the vesicle and ends when the vesicle has evaginated. The optic vesicle is the evagination of neurectoderm that precedes formation of the optic cup.

Genes annotated directly (1):
- SIX3 (SIX homeobox 3): involved in, IEA

Identifier: GO:0003404
Parent terms: is a embryonic morphogenesis; is a tissue morphogenesis; part of embryonic camera-type eye morphogenesis
